Organism: Homo sapiens
Source: DisGeNET, curated associations
Class: Disease or Syndrome

Associated genes (5):
- TGM1 (transglutaminase 1): score 0.60; CTD; 0 papers
- ABCA12 (ATP binding cassette subfamily A member 12): score 0.40; CTD; 1 papers
- PNPLA1 (patatin like domain 1, omega-hydroxyceramide transacylase): score 0.40; GENOMICS_ENGLAND; 0 papers
- ALOX12B (arachidonate 12-lipoxygenase, 12R type): score 0.37; CTD; 1 papers
- ALOXE3 (arachidonate epidermal lipoxygenase 3): score 0.37; CTD; 1 papers

Disease: Congenital ichthyosis
UMLS: C0020758
